response to interleukin-18
Sus scrofa, Gene Ontology annotations

Any process that results in a change in state or activity of a cell or an organism (in terms of movement, secretion, enzyme production, gene expression, etc.) as a result of an interleukin-18 stimulus.

Identifier: GO:0070673
Synonyms: response to IL-18
Parent terms: is a response to cytokine
Child terms with annotated genes: cellular response to interleukin-18 (5)
Aspect: biological process
Evidence codes: IEA electronic annotation

Genes annotated directly (1):
- NFKBIZ (NFKB inhibitor zeta): involved in, IEA

Further genes annotated to more specific terms (5):
- IL18 (interleukin 18)
- IL18R1 (interleukin 18 receptor 1)
- IL18RAP (interleukin 18 receptor accessory protein)
- PDGFB (platelet derived growth factor subunit B)
- PIK3R1 (phosphoinositide-3-kinase regulatory subunit 1)
